Kidney-L3-Mast
Homo sapiens, Enrichr library Azimuth 2023

Set type: marker genes of a cell type
Resource: https://azimuth.hubmapconsortium.org/

Genes (9):
GATA2, GRAP2, HDC, IL18R1, KIT, SLC18A2, SLC24A3, SLC8A3, TPSB2
